# regulation of vesicle-mediated transport

Organism: Homo sapiens
Source: miEAA, miRPathDB GO Biological process mature

microRNAs (7):
hsa-miR-203a-3p, hsa-miR-206, hsa-miR-29a-3p, hsa-miR-29b-3p, hsa-miR-1-3p, hsa-miR-18a-5p, hsa-miR-205-5p
